Disease: dystonia 25
Species: Xenopus laevis
Database: Alliance of Genome Resources disease annotations
Description: A multifocal dystonia that is characterized by cervical, laryngeal and hand-forearm dystonia, and has material basis in autosomal dominant inheritance of heterozygous mutation in the GNAL gene on chromosome 18p11.
Identifier: DOID:0090055
Synonyms: DYT25
Parent terms: is a autosomal dominant disease; is a multifocal dystonia
Evidence codes: IEA electronic annotation

Associated genes (2):
- gnal.L (G protein subunit alpha L L homeolog): implicated via orthology, IEA based on GNAL (Hsa)
- gnal.S (G protein subunit alpha L S homeolog): implicated via orthology, IEA based on GNAL (Hsa)
